Organism: Homo sapiens
Source: Enrichr library Rummagene signatures
Set type: gene sets mined from supplementary tables of open-access papers
Resource: https://rummagene.com/

Labelled up (256):
PNO1, ZNRF3, METTL8, AEN, SEMA3D, FZD10, KRTAP17-1, LEF1, CACNB2, SMAD1, RGS4, CYP2S1, MGAT5, SH3RF2, CABLES1, SOSTDC1, HHIP, FLRT2, SHISA2, CXCL6, CXCL5, CCND1, MAMDC2, TCF7, SNTB1,
URB1, RAP2B, APCDD1, PKDCC, ARHGEF26, TOM1L2, SIPA1L2, MTUS1, SOX4, APBB2, PPARD, TBC1D9, PMAIP1, SH3BP4, NR2F1, TLL1, GASK1B, EPGN, NEDD9, LRRN4, TNFAIP8, PSTPIP2, MRGPRD, PGM2L1, DEPDC7,
KCNB1, ADGRA3, SNCAIP, LPAR6, F2RL1, CXADR, RNF125, CXCL2, KLF4, LGR6, SHC4, SGPL1, FRMD5, NFIA, ZFX, PIK3C2B, CXCL3, NRIP1, PLCG2, SLCO2A1, CEMIP, DLX5, ROR1, NOTUM, NHSL1,
FZD7, SLC39A10, NPY2R, GJB2, EPOP, IRS1, BMP7, MALT1, GPR137C, FAM107B, IVNS1ABP, SLC9A2, PLEKHH2, SLC19A2, NKD1, CDC25A, CLDN11, BOC, CDH11, MSX2, L3MBTL3, CMTM8, SMAD7, TSHZ1, SLC2A14,
KRT23, SLC25A19, EFNB2, ANKRD1, EDAR, PHLDB2, PLEKHO1, KLHL4, B4GALT5, RIBC2, DRD1, SERINC5, PCSK6, LTBP1, MRM1, CCDC138, FST, SEMA3C, TFAP4, PARM1, LSP1, ST8SIA4, IGFL4, CRISPLD1, KLF5,
KRTAP3-1, EGR1, TGFB3, B3GNT2, TAF1A, TFAP2C, SEMA6A, RNF152, TMEM64, MAN1A1, AP1S3, TFPI2, XKRX, FGF9, CASTOR1, LIPG, FHL2, NHS, RUNX3, PRRX1, SEMA3A, AKAP12, BCOR, BEND3, VSNL1,
TNFRSF19, ABTB2, OTX1, MAB21L4, WNT11, PALMD, LPAR1, KIF26B, TNS4, MAFB, KRTAP1-3, BMP4, NAV3, CDK5R1, BHLHE40, ZCCHC12, GADD45G, LONRF3, TBC1D30, FAM110B, CLDN10, TAGLN3, SCARA3, ELAC1, FAS,
PKP2, PLCB1, DDIT4L, CH25H, ACTBL2, ZNF703, KRTAP1-5, HS3ST1, IGFL2, PAPPA, NFE2, NCKAP5, IRX1, SLC16A9, CHSY3, NOP16, DUSP4, GUCY1A1, MAP2, ZEB2, NOG, BCL9, CA12, PDZRN3, GLIS3,
SLC27A2, PRKAA2, LIF, CCNE2, SYTL5, ARL4C, KLHL2, MET, TLE3, ISLR2, GJB6, ELF5, ZEB1, SETBP1, ZNF704, GPR157, PTGER2, SFN, LBH, FUT8, BNC1, RRS1, CXCL1, KRTAP1-1, SLC7A2,
GRPR, PDE4D, PRKCH, CYP24A1, ZCCHC18, HAS2, CDC6, TGIF1, LRRN1, TCP11L1, PPFIBP1, IGFL3, GDF15, MYB, AXIN2, KRTAP1-4, KITLG, SLC2A3, GRHL3, SLC39A8, MFSD2A, RASSF8, PAX6, SLF1, SGPP2,
FAM171B, SLC25A30, AHR, ST6GAL1, PAQR8, PHLDA1

Gene list: PMC4388387-pone.0122333.s003.xlsx-270 WTG up-Bibiographic Analysis About Wnt Target Genes Up-Regulated In TNBC Cell Lines HCC38 Or MDA-MB-468 Stimulated With Wnt3a For 6H
Study: PMC4388387
